Organism: Mus musculus
Source: miEAA, miRWalk GO mature

microRNAs (22):
mmu-miR-7b-5p, mmu-miR-324-3p, mmu-miR-362-5p, mmu-miR-136-5p, mmu-miR-425-5p, mmu-miR-149-5p, mmu-miR-758-3p, mmu-miR-24-3p, mmu-miR-34b-5p, mmu-miR-16-5p, mmu-miR-19b-3p, mmu-miR-124-3p, mmu-miR-190a-5p, mmu-miR-340-5p, mmu-miR-223-3p, mmu-miR-9-5p, mmu-miR-26a-5p, mmu-miR-17-5p, mmu-miR-15a-5p, mmu-miR-181a-5p, mmu-miR-451a, mmu-miR-297a-5p

microRNA set: GO0017075 syntaxin 1 binding
